GO term: modified amino acid biosynthetic process
Species: Escherichia coli K-12
Database: Gene Ontology annotations
Description: The chemical reactions and pathways resulting in the formation of compounds derived from amino acids, organic acids containing one or more amino substituents.
Identifier: GO:0042398
Synonyms: amino acid derivative biosynthetic process; cellular amino acid derivative anabolism; cellular amino acid derivative biosynthesis; cellular amino acid derivative biosynthetic process; cellular amino acid derivative formation; cellular amino acid derivative synthesis
Parent terms: is a modified amino acid metabolic process; is a biosynthetic process
Child terms with annotated genes: amino-acid betaine biosynthetic process (1); glutathione biosynthetic process (2); folic acid-containing compound biosynthetic process (17); pantothenate biosynthetic process (6); L-selenocysteine biosynthetic process (3)
Aspect: biological process
Evidence codes: IEA electronic annotation

Genes annotated directly (1):
- ybdK (putative glutamate--cysteine ligase 2): involved in, IEA

Further genes annotated to more specific terms (29):
- betB (betaine aldehyde dehydrogenase)
- fau (5-formyltetrahydrofolate cyclo-ligase)
- folA (dihydrofolate reductase)
- folB (dihydroneopterin aldolase)
- folC (bifunctional folylpolyglutamate synthetase/dihydrofolate synthetase)
- folD (bifunctional methylenetetrahydrofolate dehydrogenase/methenyltetrahydrofolate cyclohydrolase)
- folE (GTP cyclohydrolase 1)
- folK (2-amino-4-hydroxy-6-hydroxymethyldihydropteridine diphosphokinase)
- folM (dihydromonapterin reductase)
- folP (dihydropteroate synthase)
- glyA (serine hydroxymethyltransferase)
- gshA (glutamate--cysteine ligase)
- gshB (glutathione synthetase)
- ilvC (ketol-acid reductoisomerase (NADP(+)))
- metE (cobalamin-independent homocysteine transmethylase)
- metF (5,10-methylenetetrahydrofolate reductase)
- metH (cobalamin-dependent methionine synthase)
- nudB (dihydroneopterin triphosphate diphosphatase)
- pabA (aminodeoxychorismate synthase subunit 2)
- pabB (aminodeoxychorismate synthase subunit 1)
- pabC (aminodeoxychorismate lyase)
- panB (3-methyl-2-oxobutanoate hydroxymethyltransferase)
- panC (pantothenate synthetase)
- panD (aspartate 1-decarboxylase proenzyme)
- panE (2-dehydropantoate 2-reductase)
- panZ (PanD maturation factor)
- selA (selenocysteine synthase)
- selD (selenide, water dikinase)
- serS (serine--tRNA ligase)
